Disease: X-linked juvenile retinoschisis 1
Species: Xenopus tropicalis
Database: Alliance of Genome Resources disease annotations
Description: A retinoschisis characterized by schisis (splitting) of the neural retina leading to reduced visual acuity in males due that has material basis in the RS1 gene on chromosome Xp22.
Identifier: DOID:0060763
Synonyms: congenital X-linked retinoschisis; juvenile retinoschisis, X chromosome-linked; RS1; X-linked juvenile retinoschisis; X-linked retinoschisis; XLRS
Parent terms: is a X-linked recessive disease; is a retinoschisis
Evidence codes: IEA electronic annotation

Associated genes (1):
- rs1 (retinoschisin 1): implicated via orthology, IEA based on RS1 (Hsa), Rs1 (Mmu)
